Cell type: Non-malignant epithelial cell, Undefined, Esophageal Squamous Cell Carcinoma
Species: Homo sapiens
Database: CellMarker 2.0
Papers: Dissecting the single-cell transcriptome network in patients with esophageal squamous cell carcinoma receiving operative paclitaxel plus platinum chemotherapy. Oncogenesis 2021 (PMID 34697289)
Tissue: Undefined
Condition: Esophageal Squamous Cell Carcinoma

Marker genes (2):
- KRT14 (keratin 14): experiment (PMID 34697289)
- KRT5 (keratin 5): experiment (PMID 34697289)
